# LINC00919

Organism: Homo sapiens
Source: Enrichr library lncHUB lncRNA Co-Expression
Set type: genes whose expression correlates most with the named gene across public RNA-seq samples
Resource: https://amp.pharm.mssm.edu/lnchub/

Genes (100):
- AVPR1A (arginine vasopressin receptor 1A)
- ARL6 (ARF like GTPase 6)
- SLC16A7 (solute carrier family 16 member 7)
- OR1L8 (olfactory receptor family 1 subfamily L member 8)
- SLC43A2 (solute carrier family 43 member 2)
- CLCNKB (chloride voltage-gated channel Kb)
- PARVB (parvin beta)
- SLC4A1 (solute carrier family 4 member 1 (Diego blood group))
- ATP6V0D2 (ATPase H+ transporting V0 subunit d2)
- PRDM4 (PR/SET domain 4)
- CLNK (cytokine dependent hematopoietic cell linker)
- PACRG (parkin coregulated)
- CR1L (complement C3b/C4b receptor 1 like)
- PTGER3 (prostaglandin E receptor 3)
- TFCP2L1 (transcription factor CP2 like 1)
- ZFYVE1 (zinc finger FYVE-type containing 1)
- OGDHL (oxoglutarate dehydrogenase L)
- ATP6V1B1 (ATPase H+ transporting V1 subunit B1)
- FXYD6-FXYD2 (FXYD6-FXYD2 readthrough)
- ATP6V0C (ATPase H+ transporting V0 subunit c)
- FGF9 (fibroblast growth factor 9)
- KLHL3 (kelch like family member 3)
- BSND (barttin CLCNK type accessory subunit beta)
- CA12 (carbonic anhydrase 12)
- GPRC6A (G protein-coupled receptor class C group 6 member A)
- UBE2QL1 (ubiquitin conjugating enzyme E2 QL1)
- PLCG2 (phospholipase C gamma 2)
- ATP6AP2 (ATPase H+ transporting accessory protein 2)
- TBC1D1 (TBC1 domain family member 1)
- HSD11B2 (hydroxysteroid 11-beta dehydrogenase 2)
- INSYN1 (inhibitory synaptic factor 1)
- SLC39A13 (solute carrier family 39 member 13)
- ATP6V1A (ATPase H+ transporting V1 subunit A)
- TMEM38A (transmembrane protein 38A)
- EPDR1 (ependymin related 1)
- THSD7A (thrombospondin type 1 domain containing 7A)
- ATP6V1G3 (ATPase H+ transporting V1 subunit G3)
- NNT (nicotinamide nucleotide transhydrogenase)
- ATP6V1D (ATPase H+ transporting V1 subunit D)
- RTP2 (receptor transporter protein 2)
- SLC4A9 (solute carrier family 4 member 9)
- FOXI1 (forkhead box I1)
- GALNT17 (polypeptide N-acetylgalactosaminyltransferase 17)
- PXK (PX domain containing serine/threonine kinase like)
- KIF13B (kinesin family member 13B)
- NRG2 (neuregulin 2)
- KRTAP5-3 (keratin associated protein 5-3)
- ANKDD1B (ankyrin repeat and death domain containing 1B)
- TMEM213 (transmembrane protein 213)
- PRKAG2 (protein kinase AMP-activated non-catalytic subunit gamma 2)
- AMPD3 (adenosine monophosphate deaminase 3)
- TIMD4 (T cell immunoglobulin and mucin domain containing 4)
- ODAD3 (outer dynein arm docking complex subunit 3)
- ACSS3 (acyl-CoA synthetase short chain family member 3)
- ERP27 (endoplasmic reticulum protein 27)
- MUC20 (mucin 20, cell surface associated)
- MOB1B (MOB kinase activator 1B)
- KATNAL2 (katanin catalytic subunit A1 like 2)
- FAM24B (family with sequence similarity 24 member B)
- MYZAP (myocardial zonula adherens protein)
- LOC107983987 (small integral membrane protein 34B)
- TRIM50 (tripartite motif containing 50)
- SYT17 (synaptotagmin 17)
- FOXI2 (forkhead box I2)
- GPAT3 (glycerol-3-phosphate acyltransferase 3)
- LIN7A (lin-7 cell polarity scaffold A)
- RCAN2 (regulator of calcineurin 2)
- SMIM34 (small integral membrane protein 34)
- DUSP15 (dual specificity phosphatase 15)
- LAMB4 (laminin subunit beta 4)
- GCOM1 (GCOM1, MYZAP-POLR2M combined locus)
- KLK15 (kallikrein related peptidase 15)
- NKX6-1 (NK6 homeobox 1)
- TANGO2 (transport and golgi organization 2 homolog)
- KIT (KIT proto-oncogene, receptor tyrosine kinase)
- PLA2G4F (phospholipase A2 group IVF)
- GABARAPL1 (GABA type A receptor associated protein like 1)
- FXYD2 (FXYD domain containing ion transport regulator 2)
- MYO1H (myosin IH)
- LRRC14B (leucine rich repeat containing 14B)
- RHBG (Rh family B glycoprotein)
- SMIM5 (small integral membrane protein 5)
- SCIN (scinderin)
- STAP1 (signal transducing adaptor family member 1)
- HEPACAM2 (HEPACAM family member 2)
- LRIT3 (leucine rich repeat, Ig-like and transmembrane domains 3)
- DEFB1 (defensin beta 1)
- RHCG (Rh family C glycoprotein)
- OXCT1 (3-oxoacid CoA-transferase 1)
- KIF21A (kinesin family member 21A)
- TMEM61 (transmembrane protein 61)
- CLDN8 (claudin 8)
- AUH (AU RNA binding methylglutaconyl-CoA hydratase)
- KRTAP5-8 (keratin associated protein 5-8)
- HAGHL (hydroxyacylglutathione hydrolase like)
- TBC1D14 (TBC1 domain family member 14)
- PVALB (parvalbumin)
- TMEM116 (transmembrane protein 116)
- DMRT2 (doublesex and mab-3 related transcription factor 2)
- ATP6V0A4 (ATPase H+ transporting V0 subunit a4)
